FMNL3 (Homo sapiens): relations recorded in curated interaction databases

FMNL3 interacts with ACTA2 (BioGRID) [PMID 33961781]; ACTBL2 (BioGRID) [PMID 33961781]; APP (BioGRID) [PMID 21832049]; BCAR1 (IntAct) [PMID 28007913]; CDC42 (BioGRID) [PMID 31871319]; CIAO1 (BioGRID) [PMID 23891004]; CIAO2B (BioGRID) [PMID 23891004]; DCAF6 (BioGRID) [PMID 33961781]; EFHD1 (BioGRID) [PMID 33961781]; FMNL2 (BioGRID) [PMID 33961781]; GIPC1 (IntAct/BioGRID) [PMID 29467281]; H1-4 (IntAct/BioGRID) [PMID 30021884]; H3-7 (BioGRID) [PMID 30021884]; H3C13 (IntAct) [PMID 30021884]; H3C14 (IntAct) [PMID 30021884]; H3C15 (IntAct) [PMID 30021884]; HASPIN (IntAct/BioGRID) [PMID 32707033]; JUN (BioGRID) [PMID 33961781]; METAP2 (BioGRID) [PMID 33961781]; MKI67 (IntAct/BioGRID) [PMID 26949251]; MMS19 (BioGRID) [PMID 22678362]; MYO18A (BioGRID) [PMID 33961781]; MYO6 (IntAct/BioGRID) [PMID 29467281]; NAA11 (BioGRID) [PMID 33961781]; NTRK1 (BioGRID) [PMID 25921289].
FMNL3 interacts with NUDT1 (IntAct/BioGRID) [PMID 32296183]; PALM2AKAP2 (BioGRID) [PMID 33961781]; PRPF40A (IntAct/BioGRID/HPRD) [PMID 9171351, 15231748]; RAC2 (BioGRID) [PMID 31871319]; RHOA (BioGRID) [PMID 31871319]; RPL19 (IntAct/BioGRID) [PMID 30021884]; RPN2 (BioGRID) [PMID 36168628]; RYBP (IntAct) [PMID 34316702]; SPECC1L (BioGRID) [PMID 33961781]; TREX2 (BioGRID) [PMID 33961781]; TRIM67 (BioGRID) [PMID 36215168]; UBXN7 (BioGRID) [PMID 33961781].